Organism: Mus musculus (genes given as human orthologs)
Source: Harmonizome dataset MPO Gene-Phenotype Associations
Set type: phenotype
Association: gene-phenotype associations from phenotyping studies of knockout mice
Measurement: association by various assays depending on phenotype

Genes (1):
EFNB2

Gene list: abnormal trunk neural crest cell migration
any anomaly in the migratory path or behavior of the neural crest cells (NCCs) that arise from the trunk neural crest which lies between the vagal and sacral neural crest; there are two major pathways taken by the migrating trunk NCCs: (1) one group of cells fated to become melanocytes (the melanin-forming pigment cells) migrates dorsolaterally into the ectoderm towards the ventral midline and colonizes the skin and hair follicles; (2) a second group of cells migrates ventrolaterally through the anterior portion of each sclerotome; the cells that remain in the sclerotome form the dorsal root ganglia containing the sensory neurons, whereas those that continue more ventrally form the sympathetic ganglia, chromaffin cells of the adrenal medulla, Schwann (precursor) cells, and the nerve clusters surrounding the aorta (Mammalian Phenotype Ontology, MP_0013012)
Link: http://www.informatics.jax.org/searches/Phat.cgi?id=MP:0013012
